commitment complex
Saccharomyces cerevisiae S288C, Gene Ontology annotations

A spliceosomal complex that is formed by association of the U1 snRNP with the 5' splice site of an unspliced intron in an RNA transcript.

Identifier: GO:0000243
Parent terms: is a U2-type spliceosomal complex
Aspect: cellular component
Evidence codes: IBA biological aspect of ancestor; IDA direct assay; IEA electronic annotation; IGI genetic interaction; IMP mutant phenotype; IPI physical interaction; NAS non-traceable author statement

Genes annotated directly (23):
- CBC2 (nuclear cap-binding protein subunit CBC2): part of, IDA PMID:8682299
- LUC7 (Luc7p): part of, NAS PMID:9150140
- MSL5 (mRNA splicing protein MSL5): part of, IDA PMID:10376880; IDA PMID:9150140; NAS PMID:9150140; IEA
- MUD1 (Mud1p): part of, NAS PMID:9150140
- MUD2 (Mud2p): part of, IDA PMID:7926772; IMP PMID:7926772; NAS PMID:9150140; IBA
- NAM8 (Nam8p): part of, IPI with SNP1, SNU56, SMD1, SMD3 PMID:10072386; NAS PMID:9150140
- PRP39 (Prp39p): part of, IGI with LSR1 PMID:8196608; NAS PMID:9150140; IBA
- PRP40 (snoRNA-splicing protein PRP40): part of, NAS PMID:9150140
- PRP42 (mRNA splicing protein PRP42): part of, NAS PMID:9150140; IBA
- PRP5 (DEAD-box RNA helicase PRP5): part of, NAS PMID:9150140
- SMB1 (mRNA splicing protein SMB1): part of, NAS PMID:9150140
- SMD1 (mRNA splicing protein SMD1): part of, IPI with NAM8, SNP1, SNU56, SMD3 PMID:10072386; NAS PMID:9150140; IBA
- SMD2 (mRNA splicing protein SMD2): part of, NAS PMID:9150140
- SMD3 (mRNA splicing protein SMD3): part of, IPI with NAM8, SNP1, SNU56, SMD1 PMID:10072386; NAS PMID:9150140; IBA
- SME1 (mRNA splicing protein SME1): part of, NAS PMID:9150140
- SMX2 (mRNA splicing protein SMX2): part of, NAS PMID:9150140
- SMX3 (mRNA splicing protein SMX3): part of, NAS PMID:9150140
- SNP1 (U1 snRNP complex subunit SNP1): part of, IPI with NAM8, SNU56, SMD1, SMD3 PMID:10072386; NAS PMID:9150140
- SNR19 (ncRNA): part of, IDA PMID:2529976
- SNU56 (Snu56p): part of, IPI with NAM8, SNP1, SMD1, SMD3 PMID:10072386; NAS PMID:9150140
- SNU71 (Snu71p): part of, NAS PMID:9150140
- STO1 (Sto1p): part of, IPI with NAM8, SNP1, SNU56, SMD1 PMID:10072386
- YHC1 (Yhc1p): part of, IPI with NAM8, SNP1, SMD1, SMD3 PMID:10072386; NAS PMID:9150140; IEA
